Organism: Homo sapiens
Source: miEAA, GO Annotations indirect mature

microRNAs (236):
hsa-miR-433-5p, hsa-miR-3180-5p, hsa-miR-515-3p, hsa-miR-4312, hsa-miR-4458, hsa-miR-4296, hsa-miR-548m, hsa-miR-6840-3p, hsa-miR-19b-3p, hsa-miR-103b, hsa-miR-5580-3p, hsa-miR-5689, hsa-miR-16-5p, hsa-miR-4697-3p, hsa-miR-3652, hsa-miR-328-5p, hsa-miR-4795-5p, hsa-miR-6775-3p, hsa-miR-6720-5p, hsa-miR-98-5p, hsa-miR-6830-5p, hsa-miR-520d-3p, hsa-miR-367-3p, hsa-miR-4656, hsa-miR-4322,
hsa-miR-7151-3p, hsa-miR-190a-3p, hsa-miR-4252, hsa-miR-20b-5p, hsa-miR-93-5p, hsa-miR-527, hsa-miR-4430, hsa-miR-6851-3p, hsa-miR-6820-3p, hsa-miR-106b-5p, hsa-miR-1277-5p, hsa-miR-20a-5p, hsa-miR-4747-3p, hsa-miR-362-3p, hsa-miR-455-3p, hsa-miR-126-5p, hsa-miR-4479, hsa-miR-203a-3p, hsa-miR-6849-3p, hsa-miR-3620-5p, hsa-miR-3164, hsa-miR-103a-3p, hsa-miR-520a-3p, hsa-miR-519a-3p, hsa-miR-6887-3p,
hsa-miR-2467-3p, hsa-miR-4685-3p, hsa-miR-7703, hsa-miR-518a-5p, hsa-miR-548n, hsa-miR-4646-3p, hsa-miR-186-3p, hsa-miR-4488, hsa-miR-6512-3p, hsa-miR-4735-3p, hsa-miR-4263, hsa-miR-124-3p, hsa-miR-520a-5p, hsa-miR-32-5p, hsa-miR-4267, hsa-miR-619-5p, hsa-miR-623, hsa-miR-6807-5p, hsa-miR-5011-5p, hsa-miR-3133, hsa-miR-302c-3p, hsa-miR-629-3p, hsa-miR-33b-3p, hsa-miR-520e-3p, hsa-let-7a-5p,
hsa-miR-512-3p, hsa-miR-4433a-5p, hsa-miR-548t-5p, hsa-miR-526b-3p, hsa-miR-155-5p, hsa-miR-136-5p, hsa-miR-6499-3p, hsa-miR-4741, hsa-miR-501-3p, hsa-miR-3178, hsa-miR-519d-3p, hsa-miR-603, hsa-miR-888-5p, hsa-miR-106a-5p, hsa-miR-6749-3p, hsa-let-7e-5p, hsa-miR-4265, hsa-miR-766-3p, hsa-miR-6734-3p, hsa-miR-8485, hsa-miR-520f-3p, hsa-miR-17-5p, hsa-miR-301b-3p, hsa-miR-130a-3p, hsa-miR-935,
hsa-miR-4276, hsa-let-7f-5p, hsa-miR-4500, hsa-miR-520h, hsa-miR-148a-3p, hsa-miR-3941, hsa-miR-7113-3p, hsa-miR-4524a-3p, hsa-miR-301a-3p, hsa-miR-5702, hsa-miR-502-3p, hsa-miR-4433b-5p, hsa-miR-3924, hsa-miR-4795-3p, hsa-miR-1291, hsa-miR-30a-5p, hsa-miR-6516-5p, hsa-miR-4285, hsa-miR-542-3p, hsa-miR-4498, hsa-miR-4492, hsa-miR-4697-5p, hsa-miR-302e, hsa-miR-6504-3p, hsa-miR-202-3p,
hsa-miR-6867-3p, hsa-miR-6086, hsa-miR-519c-3p, hsa-miR-6075, hsa-miR-373-3p, hsa-miR-372-3p, hsa-miR-6506-5p, hsa-miR-4287, hsa-miR-5589-5p, hsa-let-7g-5p, hsa-miR-19a-3p, hsa-miR-3118, hsa-miR-4329, hsa-miR-6756-3p, hsa-miR-519e-3p, hsa-miR-6885-5p, hsa-miR-18a-5p, hsa-miR-519b-3p, hsa-miR-520b-3p, hsa-miR-152-3p, hsa-miR-605-5p, hsa-miR-762, hsa-miR-4780, hsa-miR-302a-3p, hsa-miR-3127-3p,
hsa-miR-4509, hsa-miR-4731-5p, hsa-miR-3614-5p, hsa-miR-5089-5p, hsa-miR-519e-5p, hsa-miR-5193, hsa-miR-6842-3p, hsa-miR-6724-5p, hsa-miR-520g-3p, hsa-miR-25-3p, hsa-miR-6828-5p, hsa-miR-520c-3p, hsa-miR-4425, hsa-let-7b-5p, hsa-miR-4469, hsa-miR-2355-3p, hsa-miR-4799-5p, hsa-miR-937-5p, hsa-miR-363-3p, hsa-miR-148b-3p, hsa-miR-1227-3p, hsa-miR-6773-5p, hsa-miR-488-3p, hsa-miR-4295, hsa-miR-4667-3p,
hsa-miR-5680, hsa-miR-4719, hsa-miR-339-5p, hsa-miR-377-5p, hsa-miR-6124, hsa-miR-2277-3p, hsa-miR-3194-5p, hsa-miR-296-5p, hsa-miR-425-3p, hsa-miR-4744, hsa-miR-5001-5p, hsa-miR-329-3p, hsa-miR-4257, hsa-miR-1203, hsa-miR-525-5p, hsa-let-7i-5p, hsa-miR-224-5p, hsa-miR-550b-2-5p, hsa-miR-6500-3p, hsa-let-7c-5p, hsa-miR-548az-5p, hsa-miR-1587, hsa-miR-1237-5p, hsa-miR-651-3p, hsa-miR-4505,
hsa-miR-6829-5p, hsa-miR-4789-5p, hsa-miR-3147, hsa-miR-6780b-3p, hsa-miR-29b-1-5p, hsa-miR-4691-5p, hsa-miR-652-3p, hsa-miR-4313, hsa-miR-5787, hsa-miR-335-5p, hsa-miR-7976, hsa-miR-146b-3p, hsa-miR-4675, hsa-miR-6890-3p, hsa-miR-4325, hsa-miR-92a-3p, hsa-miR-130b-3p, hsa-miR-454-3p, hsa-miR-676-3p, hsa-miR-329-5p, hsa-miR-18b-5p, hsa-miR-302d-3p, hsa-miR-134-5p, hsa-miR-3666, hsa-miR-92b-3p,
hsa-let-7d-5p, hsa-miR-576-5p, hsa-miR-4680-5p, hsa-miR-223-3p, hsa-miR-5586-5p, hsa-miR-515-5p, hsa-miR-302b-3p, hsa-miR-4511, hsa-miR-4438, hsa-miR-4726-3p, hsa-miR-6792-3p

microRNA set: chloride ion homeostasis (GO:0055064)
